# CatSper complex (GO:0036128)

Organism: Homo sapiens
Source: miEAA, GO Annotations indirect mature

microRNAs (36):
- hsa-miR-141-5p
- hsa-miR-1915-5p
- hsa-miR-192-5p
- hsa-miR-214-5p
- hsa-miR-215-5p
- hsa-miR-23b-3p
- hsa-miR-26b-5p
- hsa-miR-3162-3p
- hsa-miR-3183
- hsa-miR-335-5p
- hsa-miR-338-3p
- hsa-miR-3929
- hsa-miR-4478
- hsa-miR-4530
- hsa-miR-4691-5p
- hsa-miR-4723-3p
- hsa-miR-5003-5p
- hsa-miR-502-5p
- hsa-miR-5193
- hsa-miR-5196-3p
- hsa-miR-5586-5p
- hsa-miR-5690
- hsa-miR-6514-3p
- hsa-miR-660-3p
- hsa-miR-6749-3p
- hsa-miR-6769b-3p
- hsa-miR-6772-3p
- hsa-miR-6792-3p
- hsa-miR-6811-3p
- hsa-miR-6841-3p
- hsa-miR-6845-3p
- hsa-miR-7110-3p
- hsa-miR-7111-3p
- hsa-miR-7977
- hsa-miR-8088
- hsa-miR-877-3p
